developmental delay, dysmorphic facies, and brain anomalies
Saccharomyces cerevisiae S288C, Alliance of Genome Resources disease annotations

An autosomal dominant intellectual developmental disorder characterized by global developmental delay with impaired intellectual development, speech delay, nonspecific dysmorphic facial features, hypotonia, and impaired overall growth with small head circumference that has material basis in heterozygous mutation in the U2AF2 gene on chromosome 19q13.

Identifier: DOID:0060933
Synonyms: DEVDFB; U2AF2-RELATED DISORDERS
Parent terms: is a autosomal dominant intellectual developmental disorder; is a Facies; is a Nervous System Malformations
Evidence codes: IEA electronic annotation

Associated genes (1):
- MUD2 (Mud2p): implicated via orthology, IEA based on U2AF2 (Hsa), U2af50 (Dme)
